hypaxialis
Danio rerio, Alliance of Genome Resources curated wild-type expression

The hypaxialis consists of that part of the body musculature lying ventral to the midlateral horizontal septum.

Identifier: ZFA:0000362
Parent terms: is a muscle; part of trunk musculature
Child terms with annotated genes: posterior hypaxial muscle (4)
Aspect: zebrafish anatomy

Genes expressed here (4):
- myog (myogenin): (Hatching:Long-pec, RNA in situ) PMID:17007832
- met (MET proto-oncogene, receptor tyrosine kinase): (Pharyngula:Prim-25, RNA in situ) PMID:17007832
- myf5 (myogenic factor 5): (Pharyngula:Prim-25, RNA in situ) PMID:19409884; (Pharyngula:Prim-25, RNA in situ) PMID:17007832
- myod1 (myogenic differentiation 1): (Pharyngula:Prim-25, RNA in situ) PMID:17007832; (Pharyngula:Prim-25, RNA in situ) PMID:19409884

Further genes annotated to more specific terms (2):
- mylpfa (myosin light chain, phosphorylatable, fast skeletal muscle a)
- mylpfb (myosin light chain, phosphorylatable, fast skeletal muscle b)
